Phenotype: Difficulty climbing stairs
Species: Homo sapiens
Database: Human Phenotype Ontology gene annotations
Description: Reduced ability to climb stairs.
Identifier: HP:0003551
Synonyms: Difficulty walking up stairs
Parent terms: is a Functional motor deficit

Genes with this phenotype in their diseases (75):
- PLEC (plectin): Plectin-related limb-girdle muscular dystrophy R17 (ORPHA:254361, frequent); autosomal recessive limb-girdle muscular dystrophy type 2Q (OMIM:613723)
- MIEF2 (mitochondrial elongation factor 2): combined oxidative phosphorylation deficiency 49 (OMIM:619024, 1/1)
- SGCD (sarcoglycan delta): autosomal recessive limb-girdle muscular dystrophy type 2F (OMIM:601287, 2/2)
- TPM3 (tropomyosin 3): Cap myopathy (ORPHA:171881, occasional)
- MEGF10 (multiple EGF like domains 10): congenital myopathy 10B (OMIM:620249, 1/1)
- TPM2 (tropomyosin 2): Cap myopathy (ORPHA:171881, occasional)
- SPTAN1 (spectrin alpha, non-erythrocytic 1): neuronopathy, distal hereditary motor, autosomal dominant 11 (OMIM:620528, 1/1)
- PHKG1 (phosphorylase kinase catalytic subunit gamma 1): Glycogen storage disease due to muscle phosphorylase kinase deficiency (ORPHA:715, occasional)
- BAG3 (BAG cochaperone 3): Charcot-Marie-Tooth disease axonal type 2JJ (OMIM:621095, 2/2)
- DNAJB6 (DnaJ heat shock protein family (Hsp40) member B6): autosomal dominant limb-girdle muscular dystrophy type 1D (DNAJB6) (OMIM:603511, 6/9); DNAJB6-related limb-girdle muscular dystrophy D1 (ORPHA:34516, frequent)
- COL6A1 (collagen type VI alpha 1 chain): Bethlem myopathy 1A (OMIM:158810, 1/1)
- GYS1 (glycogen synthase 1): Glycogen storage disease due to muscle and heart glycogen synthase deficiency (ORPHA:137625, occasional)
- ADSS1 (adenylosuccinate synthase 1): Adenylosuccinate synthetase-like 1-related distal myopathy (ORPHA:482601, frequent)
- POLG (DNA polymerase gamma, catalytic subunit): Autosomal dominant progressive external ophthalmoplegia (ORPHA:254892, occasional); progressive external ophthalmoplegia with mitochondrial DNA deletions, autosomal recessive 1 (OMIM:258450, 1/1); sensory ataxic neuropathy, dysarthria, and ophthalmoparesis (OMIM:607459, 1/7)
- POMK (protein O-mannose kinase): muscular dystrophy-dystroglycanopathy type C12 (OMIM:616094, 2/2)
- DMD (dystrophin): Duchenne muscular dystrophy (OMIM:310200, 1/1); Becker muscular dystrophy (ORPHA:98895, very frequent)
- SCN4A (sodium voltage-gated channel alpha subunit 4): paramyotonia congenita of Von Eulenburg (OMIM:168300, 1/1)
- TNPO3 (transportin 3): autosomal dominant limb-girdle muscular dystrophy type 1F (OMIM:608423, 19/32)
- ACTA1 (actin alpha 1, skeletal muscle): Zebra body myopathy (ORPHA:97240, very frequent)
- MYOT (myotilin): Distal myotilinopathy (ORPHA:98911, frequent)
- RYR3 (ryanodine receptor 3): congenital myopathy 20 (OMIM:620310, 1/1)
- CAPN3 (calpain 3): Calpain-3-related limb-girdle muscular dystrophy R1 (ORPHA:267, occasional)
- RYR1 (ryanodine receptor 1): Autosomal recessive centronuclear myopathy (ORPHA:169186, frequent)
- RRM2B (ribonucleotide reductase regulatory TP53 inducible subunit M2B): Autosomal dominant progressive external ophthalmoplegia (ORPHA:254892, occasional); Adult-onset chronic progressive external ophthalmoplegia with mitochondrial myopathy (ORPHA:329336, frequent)
- SPEG (striated muscle enriched protein kinase): Autosomal recessive centronuclear myopathy (ORPHA:169186, frequent)
- RNASEH1 (ribonuclease H1): Adult-onset chronic progressive external ophthalmoplegia with mitochondrial myopathy (ORPHA:329336, frequent)
- KBTBD13 (kelch repeat and BTB domain containing 13): nemaline myopathy 6 (OMIM:609273)
- TWNK (twinkle mtDNA helicase): Autosomal dominant progressive external ophthalmoplegia (ORPHA:254892, occasional); sensory ataxic neuropathy, dysarthria, and ophthalmoparesis (OMIM:607459, 1/7)
- DAG1 (dystroglycan 1): autosomal recessive limb-girdle muscular dystrophy type 2P (OMIM:613818, 1/1); Alpha-dystroglycan-related limb-girdle muscular dystrophy R16 (ORPHA:280333, frequent)
- HADHA (hydroxyacyl-CoA dehydrogenase trifunctional multienzyme complex subunit alpha): Mitochondrial trifunctional protein deficiency (ORPHA:746, frequent)
- TNNT1 (troponin T1, slow skeletal type): nemaline myopathy 5C, autosomal dominant (OMIM:620389, 4/9); nemaline myopathy 5B, autosomal recessive, childhood-onset (OMIM:620386, 4/4)
- FLNC (filamin C): Muscle filaminopathy (ORPHA:171445, frequent); myofibrillar myopathy 5 (OMIM:609524)
- DYSF (dysferlin): Miyoshi muscular dystrophy 1 (OMIM:254130); autosomal recessive limb-girdle muscular dystrophy type 2B (OMIM:253601); Dysferlin-related limb-girdle muscular dystrophy R2 (ORPHA:268, occasional); 1 more
- LAMA2 (laminin subunit alpha 2): muscular dystrophy, limb-girdle, autosomal recessive 23 (OMIM:618138, 3/6)
- VMA21 (vacuolar ATPase assembly factor VMA21): X-linked myopathy with excessive autophagy (OMIM:310440)
- WDR62 (WD repeat domain 62): microcephaly 2, primary, autosomal recessive, with or without cortical malformations (OMIM:604317, 1/9)
- TOR1AIP1 (torsin 1A interacting protein 1): autosomal recessive limb-girdle muscular dystrophy type 2Y (OMIM:617072, 1/2)
- ALG2 (ALG2 alpha-1,3/1,6-mannosyltransferase): Congenital myasthenic syndrome with glycosylation defect (ORPHA:353327, occasional)
- POMT2 (protein O-mannosyltransferase 2): POMT2-related limb-girdle muscular dystrophy R14 (ORPHA:206559, frequent)
- POMGNT1 (protein O-linked mannose N-acetylglucosaminyltransferase 1 (beta 1,2-)): autosomal recessive limb-girdle muscular dystrophy type 2O (OMIM:613157)
- DPAGT1 (dolichyl-phosphate N-acetylglucosaminephosphotransferase 1): Congenital myasthenic syndrome with glycosylation defect (ORPHA:353327, occasional)
- TFG (trafficking from ER to golgi regulator): Autosomal recessive spastic paraplegia type 57 (ORPHA:431329, obligate)
- GMPPB (GDP-mannose pyrophosphorylase B): muscular dystrophy-dystroglycanopathy (congenital with brain and eye anomalies), type A14 (OMIM:615350, 1/8); Congenital myasthenic syndrome with glycosylation defect (ORPHA:353327, occasional); GMPPB-related limb-girdle muscular dystrophy R19 (ORPHA:363623, frequent)
- FKRP (fukutin related protein): autosomal recessive limb-girdle muscular dystrophy type 2I (OMIM:607155); muscular dystrophy-dystroglycanopathy type B5 (OMIM:606612); FKRP-related limb-girdle muscular dystrophy R9 (ORPHA:34515, occasional)
- TTN (titin): Autosomal recessive centronuclear myopathy (ORPHA:169186, frequent); autosomal recessive limb-girdle muscular dystrophy type 2J (OMIM:608807, 1/1); early-onset myopathy with fatal cardiomyopathy (OMIM:611705, 5/5)
- SGCG (sarcoglycan gamma): Gamma-sarcoglycan-related limb-girdle muscular dystrophy R5 (ORPHA:353, frequent)
- POMT1 (protein O-mannosyltransferase 1): autosomal recessive limb-girdle muscular dystrophy type 2K (OMIM:609308, 5/5); POMT1-related limb-girdle muscular dystrophy R11 (ORPHA:86812, very frequent)
- HSPB8 (heat shock protein family B (small) member 8): myopathy, myofibrillar, 13, with rimmed vacuoles (OMIM:621078, 1/1)
- ALG14 (ALG14 UDP-N-acetylglucosaminyltransferase subunit): Congenital myasthenic syndrome with glycosylation defect (ORPHA:353327, occasional)
- PYROXD1 (pyridine nucleotide-disulphide oxidoreductase domain 1): myofibrillar myopathy 8 (OMIM:617258, 8/9)
- GFPT1 (glutamine--fructose-6-phosphate transaminase 1): Congenital myasthenic syndrome with glycosylation defect (ORPHA:353327, occasional)
- LMNA (lamin A/C): Emery-Dreifuss muscular dystrophy 2, autosomal dominant (OMIM:181350, 3/3)
- POLG2 (DNA polymerase gamma 2, accessory subunit): Autosomal dominant progressive external ophthalmoplegia (ORPHA:254892, occasional)
- VCP (valosin containing protein): Autosomal dominant Charcot-Marie-Tooth disease type 2Y (ORPHA:435387, occasional); inclusion body myopathy with Paget disease of bone and frontotemporal dementia type 1 (OMIM:167320)
- SNUPN (snurportin 1): muscular dystrophy, limb-girdle, autosomal recessive 29 (OMIM:620793, 10/10)
- MYPN (myopalladin): Cap myopathy (ORPHA:171881, occasional)
- TCAP (titin-cap): autosomal recessive limb-girdle muscular dystrophy type 2G (OMIM:601954)
- LRP12 (LDL receptor related protein 12): amyotrophic lateral sclerosis type 28 (OMIM:620452, 4/10)
- PLEKHG5 (pleckstrin homology and RhoGEF domain containing G5): neuronopathy, distal hereditary motor, autosomal recessive 4 (OMIM:611067)
- MT-TE (mitochondrially encoded tRNA glutamic acid): Myopathy and diabetes mellitus (ORPHA:2596, frequent)
- LRIF1 (ligand dependent nuclear receptor interacting factor 1): facioscapulohumeral muscular dystrophy 3, digenic (OMIM:619477, 1/1)
- GAA (alpha glucosidase): glycogen storage disease II (OMIM:232300, 1/1); Pompe disease, late-onset (OMIM:621314, 1/1)
- SLC25A4 (solute carrier family 25 member 4): Autosomal dominant progressive external ophthalmoplegia (ORPHA:254892, occasional)
- INPP4A (inositol polyphosphate-4-phosphatase type I A): neurodevelopmental disorder with growth impairment, quadriparesis, and poor or absent speech (OMIM:621354, 2/2)
- VAPB (VAMP associated protein B and C): Autosomal dominant adult-onset proximal spinal muscular atrophy (ORPHA:209335, frequent)
- MYH7 (myosin heavy chain 7): myopathy, myosin storage, autosomal dominant (OMIM:608358, 1/4)
- ANO5 (anoctamin 5): Miyoshi muscular dystrophy 3 (OMIM:613319)
- SGCA (sarcoglycan alpha): Alpha-sarcoglycan-related limb-girdle muscular dystrophy R3 (ORPHA:62, frequent)
- PHKA1 (phosphorylase kinase regulatory subunit alpha 1): Glycogen storage disease due to muscle phosphorylase kinase deficiency (ORPHA:715, occasional)
- HADHB (hydroxyacyl-CoA dehydrogenase trifunctional multienzyme complex subunit beta): Mitochondrial trifunctional protein deficiency (ORPHA:746, frequent)
- BIN1 (bridging integrator 1): Autosomal recessive centronuclear myopathy (ORPHA:169186, frequent)
- TRIM63 (tripartite motif containing 63): hypertrophic cardiomyopathy 31 (OMIM:621270, 1/1)
- LIPE (lipase E, hormone sensitive type): LIPE-related familial partial lipodystrophy (OMIM:615980, 1/3)
- DNA2 (DNA replication helicase/nuclease 2): mitochondrial DNA deletion syndrome with progressive myopathy (OMIM:615156, 1/4)
- MFN2 (mitofusin 2): Autosomal dominant Charcot-Marie-Tooth disease type 2A2 (ORPHA:99947, frequent)
